Organism: Rattus norvegicus
Source: Gene Ontology annotations
Aspect: biological process
Evidence codes: ISO sequence orthology

Genes annotated directly (1):
- Ccdc66 (coiled-coil domain containing 66): involved in, ISO

Further genes annotated to more specific terms (16):
Arrb1 Ccdc88a Crocc Drc4 Dzip1 Efcab7 Entr1 Entr1l1 Entr1l2 Entr1l3 Gdi2 Grk2 Gsk3b Ift27 Inpp5e Lztfl1

GO term: regulation of protein localization to cilium
Any process that modulates the frequency, rate or extent of protein localization to cilium.
Identifier: GO:1903564
Parent terms: is a regulation of protein localization
Regulates: regulates protein localization to cilium
Child terms with annotated genes: negative regulation of protein localization to cilium (6); positive regulation of protein localization to cilium (10); regulation of protein localization to ciliary membrane (5)
